# ZNF786 (zinc finger protein 786)

Organism: Homo sapiens
Source: DoRothEA, low-confidence levels D and E
Confidence scale: A (highest, curated) to E (lowest, predicted from motifs or co-expression)

Confidence E, positive mode of regulation (267):
AARS2, ABCC10, ADO, ADPRS, ALG1, ALG12, ALKBH4, AMER1, ANKRD16, APBA3, ARID1A, ARMC5, ARMC7, ASB6, ATP13A2, B3GALT6, BANP, BCDIN3D, BCS1L, BLOC1S3, BTRC, C2orf42, CAD, CCDC142, CCDC97,
CDCA4, CENPBD1P, CHST10, CLBA1, COG4, COG8, COIL, COMMD5, CSK, CTCF, CTR9, CYB561D1, DCAF4, DNAAF2, DNAJC28, DOLPP1, DPP9, EFNA4, EHMT2, ELMO2, ERCC2, ERCC4, EXO5, FANCF, FBXL6,
FDXACB1, FIGNL1, FIZ1, FTSJ3, GDPGP1, GEMIN6, GNPDA1, GORASP1, HARBI1, HDDC3, HDHD5, HEATR3, HGH1, HYLS1, INIP, INTS5, IP6K1, IPO13, JRK, KAT14, KBTBD6, KBTBD7, KCTD21, KDM4A, KDM8,
KEAP1, KLHL12, L3MBTL2, LARS2, LCMT2, LEO1, LLGL1, LRRC47, LRWD1, LYL1, MAEA, MANEAL, MBLAC2, MED17, MED18, MED20, MEN1, METTL13, MMACHC, MOB3A, MOCS3, MON1A, MRFAP1L1, MRM1, MRM2,
MRPS11, MSL2, MTERF1, MTERF3, MTG2, MTNAP1, MTO1, MTRFR, NAIF1, NCOA5, NHLRC1, NIF3L1, NLE1, NME6, NMT1, NOL11, NSUN5, NUP62, ORC5, P3H4, PAFAH2, PANK4, PARS2, PCNA, PGBD2,
PGBD4, PHAF1, POGLUT2, POLR2D, PRMT6, PWWP2A, PYCR2, PYGO2, RAB29, RABIF, RAE1, RBBP5, RBM23, REXO4, RIOX1, RITA1, RMND5B, RPA2, RPS6KA4, RPUSD1, RTL10, RUNDC1, RXYLT1, SAC3D1, SCAMP3,
SCAP, SCRIB, SCYL3, SH3BP5L, SIPA1L3, SIRT6, SLC12A9, SLC35B4, SLC38A12, SMG8, SMUG1, SNX11, SPOUT1, SPSB2, ST3GAL2, STK25, STPG1, TACO1, TAF6, TARBP2, TBL2, TCF3, TFAP4, TFCP2, THAP11,
TIGD5, TIMM22, TIMM29, TMEM101, TMEM177, TMEM201, TMEM203, TMEM216, TMEM223, TMEM250, TMEM39B, TMEM79, TOE1, TRAPPC14, TRIM32, TRIM35, TRIM65, TRIM68, TRUB2, TSSK6, TTC5, TTC9C, TTI2, TYW2, UBE2O,
UBTF, UQCC2, UTP25, VANGL1, VMA12, VPS33A, WDCP, WDR5, WDR53, WDR89, WRAP53, WRNIP1, YARS2, ZBED8L, ZBTB12, ZBTB3, ZBTB46, ZBTB49, ZC3H10, ZC3HC1, ZFP41, ZFP64, ZFP69, ZKSCAN4, ZKSCAN5,
ZNF142, ZNF174, ZNF180, ZNF184, ZNF2, ZNF202, ZNF212, ZNF239, ZNF30, ZNF319, ZNF322, ZNF324B, ZNF341, ZNF398, ZNF408, ZNF416, ZNF425, ZNF48, ZNF485, ZNF502, ZNF526, ZNF544, ZNF557, ZNF561, ZNF574,
ZNF576, ZNF613, ZNF623, ZNF646, ZNF668, ZNF691, ZNF696, ZNF70, ZNF74, ZNF746, ZNF768, ZNF774, ZNF830, ZNF835, ZNF879, ZSCAN22, ZSWIM3
